Compound: CHEMBL273187
Species: Homo sapiens
Database: DSigDB
Evidence: kinase inhibitor profiling, Roche panel

Targets (6):
- KDR (kinase insert domain receptor): Ki 0.251189 nM
- FLT1 (fms related receptor tyrosine kinase 1): Ki 0.00794328 nM
- KIT (KIT proto-oncogene, receptor tyrosine kinase): Ki 0.199526 nM
- FLT4 (fms related receptor tyrosine kinase 4): Ki 0.125893 nM
- CSF1R (colony stimulating factor 1 receptor): Ki 0.316228 nM
- FLT3 (fms related receptor tyrosine kinase 3): Ki 0.1 nM
